Disease: dilated cardiomyopathy 1M
Species: Drosophila melanogaster
Database: Alliance of Genome Resources disease annotations
Description: A dilated cardiomyopathy that has material basis in mutation in the CSRP3 gene on chromosome 11p15.
Identifier: DOID:0110449
Synonyms: CMD1M
Parent terms: is a monogenic disease; is a dilated cardiomyopathy
Evidence codes: IEA electronic annotation

Associated genes (1):
- Mlp84B (Muscle LIM protein at 84B): implicated via orthology, IEA based on CSRP3 (Hsa), Csrp3 (Mmu)
